Organism: Homo sapiens
Source: Harmonizome dataset NURSA Protein-Protein Interactions
Set type: interacting protein
Association: protein-protein associations by co-occurrence of proteins in complexes recovered using IP-MS
Measurement: protein complex by immuno-precipitation followed by mass spectrometry

Genes (6):
- ACTB (actin beta)
- ARHGEF12 (Rho guanine nucleotide exchange factor 12)
- NAGK (N-acetylglucosamine kinase)
- PIGA (phosphatidylinositol glycan anchor biosynthesis class A)
- TAOK1 (TAO kinase 1)
- FLAD1 (flavin adenine dinucleotide synthetase 1)

Set: AKAP13
A kinase (PRKA) anchor protein 13. The A-kinase anchor proteins (AKAPs) are a group of structurally diverse proteins which have the common function of binding to the regulatory subunit of protein kinase A (PKA) and confining the holoenzyme to discrete locations within the cell. This gene encodes a member of the AKAP family. Alternative splicing of this gene results in multiple transcript variants encoding different isoforms containing c-terminal dbl oncogene homology (DH) and pleckstrin homology (PH) domains. The DH domain is associated with guanine nucleotide exchange activation for the Rho/Rac family of small GTP binding proteins, resulting in the conversion of the inactive GTPase to the active form capable of transducing signals. The PH domain has multiple functions. Therefore, these isoforms function as scaffolding proteins to coordinate a Rho signaling pathway, function as protein kinase A-anchoring proteins and, in addition, enhance ligand-dependent activity of estrogen receptors alpha and beta. [provided by RefSeq, Jul 2012] (NCBI Entrez Gene Database, 11214)
Link: http://www.ncbi.nlm.nih.gov/gene/11214
